Organism: Rattus norvegicus
Source: Gene Ontology annotations
Aspect: biological process
Evidence codes: IBA biological aspect of ancestor; IDA direct assay; IEA electronic annotation

Genes annotated directly (4):
- Slc28a1 (solute carrier family 28 member 1): involved in, IDA PMID:8027026; IBA
- Slc28a2 (solute carrier family 28 member 2): involved in, IEA
- Slc28a3 (solute carrier family 28 member 3): involved in, IEA
- Aqp9 (aquaporin 9): involved in, IDA PMID:9733774

Further genes annotated to more specific terms (3):
- Slc29a1 (solute carrier family 29 member 1)
- Slc29a2 (solute carrier family 29 member 2)
- Slc29a3 (solute carrier family 29 member 3)

GO term: pyrimidine nucleobase transport
The directed movement of pyrimidine nucleobases, one of the two classes of nitrogen-containing ring compounds found in DNA and RNA, into, out of or within a cell, or between cells, by means of some agent such as a transporter or pore.
Identifier: GO:0015855
Synonyms: pyrimidine base transmembrane transport; pyrimidine base transport
Parent terms: is a nucleobase transport
Child terms with annotated genes: uracil transport (3); thymine transport (2); pyrimidine nucleobase transmembrane transport (3)
